# sciatic neuropathy

Organism: Caenorhabditis elegans
Source: Alliance of Genome Resources disease annotations
Evidence codes: IEA electronic annotation

Disease or damage involving the SCIATIC NERVE, which divides into the PERONEAL NERVE and TIBIAL NERVE (see also PERONEAL NEUROPATHIES and TIBIAL NEUROPATHY). Clinical manifestations may include SCIATICA or pain localized to the hip, PARESIS or PARALYSIS of posterior thigh muscles and muscles innervated by the peroneal and tibial nerves, and sensory loss involving the lateral and posterior thigh, posterior and lateral leg, and sole of the foot. The sciatic nerve may be affected by trauma; ISCHEMIA; COLLAGEN DISEASES; and other conditions. (From Adams et al., Principles of Neurology, 6th ed, p1363)

Associated genes (93):
- nmat-1 (Nicotinamide-nucleotide adenylyltransferase): marker via orthology, IEA based on Nmnat1 (Rno)
- Y38H6C.8 (C-type lectin domain-containing protein): marker via orthology, IEA based on Reg3b (Rno)
- ver-1 (Protein ver-1): marker via orthology, IEA based on Pdgfra (Rno)
- ctl-2 (Peroxisomal catalase 1): marker via orthology, IEA based on Cat (Rno)
- srp-6 (Serpin domain-containing protein): implicated via orthology, IEA based on Agt (Rno)
- unc-54 (Myosin-4): marker via orthology, IEA based on Myh4 (Rno)
- gpx-5 (Glutathione peroxidase): marker via orthology, IEA based on Gpx3 (Rno)
- irk-3 (IRK_C domain-containing protein;Inward rectifier potassium channel C-terminal domain-containing protein): marker via orthology, IEA based on Kcnj11 (Rno), Kcnj8 (Rno)
- zmp-3 (Matrix metalloproteinase-C): marker via orthology, IEA based on Mmp9 (Rno)
- fubl-3 (K Homology domain-containing protein): marker via orthology, IEA based on Fubp1 (Rno)
- ctl-3 (Catalase): marker via orthology, IEA based on Cat (Rno)
- kars-1 (Lysine--tRNA ligase): marker via orthology, IEA based on Kars1 (Rno)
- qars-1 (glutamine--tRNA ligase;putative glutamine--tRNA ligase): marker via orthology, IEA based on Qars1 (Rno)
- irk-2 (Inward rectifier potassium channel irk-1): marker via orthology, IEA based on Kcnj11 (Rno)
- cca-1 (Voltage-dependent T-type calcium channel subunit alpha): marker via orthology, IEA based on Cacna1h (Rno), Cacna1i (Rno)
- clp-7 (Calpain catalytic domain-containing protein): marker via orthology, IEA based on Capn1 (Rno), Capn2 (Rno)
- egl-15 (Myoblast growth factor receptor egl-15;receptor protein-tyrosine kinase): marker via orthology, IEA based on Fgfr1 (Rno)
- clc-5 (Clc-like protein 5): marker via orthology, IEA based on Pmp22 (Rno)
- clp-1 (Calpain clp-1): marker via orthology, IEA based on Capn1 (Rno), Capn2 (Rno)
- srp-2 (Serpin domain-containing protein): implicated via orthology, IEA based on Agt (Rno), Serpine1 (Rno)
- hmg-1.2 (High mobility group protein 1.2): implicated via orthology, IEA based on Hmgb1 (Rno)
- let-363 (Target of rapamycin homolog): implicated via orthology, IEA based on Mtor (Rno)
- egl-19 (Voltage-dependent L-type calcium channel subunit alpha): marker via orthology, IEA based on Cacna1d (Rno)
- dbn-1 (DreBriN 1/DreBriN-like (where Drebrin is from Developmentally REgulated BRaIN protein) family homolog): marker via orthology, IEA based on Dbn1 (Rno)
- nmat-2 (Nicotinamide/nicotinic acid mononucleotide adenylyltransferase 2): marker via orthology, IEA based on Nmnat1 (Rno)
- lmp-2 (Lysosome-associated membrane glycoprotein 5): marker via orthology, IEA based on Lamp2 (Rno)
- ran-2 (Ran GTPase-activating protein 2): marker via orthology, IEA based on Rangap1 (Rno)
- W08F4.3 (Sigma non-opioid intracellular receptor 1): marker via orthology, IEA based on Sigmar1 (Rno)
- nmr-2 (Ionotropic glutamate receptor C-terminal domain-containing protein;PBPe domain-containing protein): marker via orthology, IEA based on Grin2b (Rno)
- M106.7 (DNA-directed RNA polymerase III subunit RPC9): marker via orthology, IEA based on Crcp (Rno)
- mua-6 (Intermediate filament protein ifa-2): marker via orthology, IEA based on Nefl (Rno)
- myo-2 (Myosin-2): marker via orthology, IEA based on Myh4 (Rno)
- clp-3 (Calpain catalytic domain-containing protein): marker via orthology, IEA based on Capn1 (Rno), Capn2 (Rno)
- blos-2 (Biogenesis of lysosome-related organelles complex 1 subunit 2): implicated via orthology, IEA based on Bloc1s2 (Rno)
- pcn-1 (Proliferating cell nuclear antigen): marker via orthology, IEA based on Pcna (Rno)
- eat-4 (Major facilitator superfamily (MFS) profile domain-containing protein;putative vesicular glutamate transporter eat-4): marker via orthology, IEA based on Slc17a7 (Rno), Slc17a8 (Rno)
- gpx-3 (Glutathione peroxidase 3): marker via orthology, IEA based on Gpx3 (Rno)
- C32D5.12 (3-beta hydroxysteroid dehydrogenase/isomerase domain-containing protein): marker via orthology, IEA based on Hsd3b1 (Rno)
- ced-3 (Cell death protein 3 subunit p17): marker via orthology, IEA based on Casp3 (Rno), Casp7 (Rno), Casp8 (Rno)
- dyc-1 (Dystrophin-like protein 1): marker via orthology, IEA based on Nos1ap (Rno)
- shw-3 (BTB domain-containing protein): marker via orthology, IEA based on Kcnc4 (Rno)
- jun-1 (BZIP domain-containing protein;Transcription factor jun-1): marker via orthology, IEA based on Jun (Rno)
- fubl-1 (K Homology domain-containing protein): marker via orthology, IEA based on Fubp1 (Rno)
- drag-1 (Repulsive guidance molecule B homolog drag-1): marker via orthology, IEA based on Rgma (Rno)
- hyl-1 (Ceramide synthase hyl-1;TLC domain-containing protein): marker via orthology, IEA based on Cers2 (Rno)
- rpsa-1 (Small ribosomal subunit protein uS2): marker via orthology, IEA based on Rpsa (Rno)
- cki-1 (Cyclin-dependent kinase inhibitor 1): marker via orthology, IEA based on Cdkn1b (Rno)
- hyl-2 (Ceramide synthase hyl-2): marker via orthology, IEA based on Cers2 (Rno)
- ifa-1 (Intermediate filament protein A;Intermediate filament protein ifa-1): marker via orthology, IEA based on Nefh (Rno)
- cki-2 (Cyclin-dependent kinase inhibitor domain-containing protein): marker via orthology, IEA based on Cdkn1b (Rno)
- nmr-1 (LITAF domain-containing protein): marker via orthology, IEA based on Grin1 (Rno)
- egl-36 (Potassium voltage-gated channel protein egl-36): marker via orthology, IEA based on Kcnc4 (Rno)
- myo-1 (Myosin-1): marker via orthology, IEA based on Myh4 (Rno)
- cav-1 (Caveolin;Caveolin-1): marker via orthology, IEA based on Cav1 (Rno)
- ocr-1 (ANK_REP_REGION domain-containing protein;Ion transport domain-containing protein): implicated via orthology, IEA based on Trpv1 (Rno)
- tol-1 (TIR domain-containing protein): implicated via orthology, IEA based on Tlr4 (Rno)
- cri-2 (Putative metalloproteinase inhibitor tag-225): marker via orthology, IEA based on Timp3 (Rno)
- gsk-3 (Glycogen synthase kinase-3): implicated via orthology, IEA based on Gsk3b (Rno)
- zig-10 (Ig-like domain-containing protein): marker via orthology, IEA based on Jam3 (Rno)
- lmp-1 (LAMP family protein lmp-1): marker via orthology, IEA based on Lamp2 (Rno)
- nlg-1 (Carboxylesterase type B domain-containing protein;Neuroligin-1): marker via orthology, IEA based on Nlgn2 (Rno), Nlgn3 (Rno)
- zmp-2 (Matrix metalloproteinase-B): marker via orthology, IEA based on Mmp9 (Rno)
- gpx-4 (Glutathione peroxidase): marker via orthology, IEA based on Gpx3 (Rno)
- vglu-3 (putative vesicular glutamate transporter vglu-3): marker via orthology, IEA based on Slc17a7 (Rno), Slc17a8 (Rno)
- K03B8.6 (uncharacterized protein): marker via orthology, IEA based on Mmp9 (Rno)
- Y73B6BL.289 (Biogenesis of lysosome-related organelles complex 1 subunit 2): implicated via orthology, IEA based on Bloc1s2 (Rno)
- npr-24 (G-protein coupled receptors family 1 profile domain-containing protein): marker via orthology, IEA based on Oprl1 (Rno), Oprm1 (Rno)
- sod-5 (Superoxide dismutase): implicated via orthology, IEA based on Sod1 (Rno); IEA based on SOD1 (Hsa)
- shw-1 (BTB domain-containing protein): marker via orthology, IEA based on Kcnc4 (Rno)
- exc-7 (RRM domain-containing protein): marker via orthology, IEA based on Elavl4 (Rno)
- ran-1 (GTP-binding nuclear protein ran-1): implicated via orthology, IEA based on Ran (Rno)
- ifa-3 (Intermediate filament protein ifa-3): marker via orthology, IEA based on Nefh (Rno)
- csp-3 (Non-catalytic caspase homolog csp-3): marker via orthology, IEA based on Casp8 (Rno)
- clp-6 (Calpain catalytic domain-containing protein): marker via orthology, IEA based on Capn1 (Rno), Capn2 (Rno)
- ocr-4 (Ion transport domain-containing protein): implicated via orthology, IEA based on Trpv1 (Rno)
- lrp-2 (EGF-like domain-containing protein): implicated via orthology, IEA based on LRP1 (Hsa) | marker via orthology, IEA based on Lrp1 (Rno)
- myo-3 (Myosin-3): marker via orthology, IEA based on Myh4 (Rno)
- myo-5 (MYOsin heavy chain structural genes): marker via orthology, IEA based on Myh4 (Rno)
- kpc-1 (Furin-like protease kpc-1): marker via orthology, IEA based on Pcsk5 (Rno)
- vglu-2 (Major facilitator superfamily (MFS) profile domain-containing protein): marker via orthology, IEA based on Slc17a7 (Rno), Slc17a8 (Rno)
- sod-1 (Superoxide dismutase): implicated via orthology, IEA based on SOD1 (Hsa); IEA based on Sod1 (Rno)
- clec-86 (C-type lectin domain-containing protein): marker via orthology, IEA based on Reg3b (Rno)
- cat-4 (GTP cyclohydrolase 1): marker via orthology, IEA based on Gch1 (Rno)
- osm-9 (Ion transport domain-containing protein): implicated via orthology, IEA based on Trpv1 (Rno)
- ctl-1 (Catalase-2): marker via orthology, IEA based on Cat (Rno)
- fubl-2 (K Homology domain-containing protein): marker via orthology, IEA based on Fubp1 (Rno)
- skp-1 (mammalian SKIP (Ski interacting protein) homolog): implicated via orthology, IEA based on Snw1 (Rno)
- npp-9 (Nuclear Pore complex Protein): marker via orthology, IEA based on Ranbp1 (Rno)
- clp-4 (Calpain clp-4): marker via orthology, IEA based on Capn1 (Rno), Capn2 (Rno)
- srp-7 (Serpin domain-containing protein): implicated via orthology, IEA based on Agt (Rno)
- F59F5.3 (Protein kinase domain-containing protein): marker via orthology, IEA based on Pdgfrb (Rno)
- srp-8 (Serpin domain-containing protein): implicated via orthology, IEA based on Agt (Rno)
- fubl-4 (K Homology domain-containing protein): marker via orthology, IEA based on Fubp1 (Rno)

Identifier: DOID:11446
Synonyms: Sciatic Nerve Disease; sciatic nerve diseases; Sciatic Nerve Injuries; Sciatic Nerve Injury; Sciatic Nerve Neuralgia-Neuritis; Sciatic Nerve Palsies
Parent terms: is a lesion of sciatic nerve
